Organism: Rattus norvegicus
Source: miRDB v6.0
Method: targets predicted by MirTarget, scored from 50 to 100; a score above 80 is most likely real

Predicted targets, score 80 to 90 (28):
- Cops4 (COP9 signalosome subunit 4)
- Gpr85 (G protein-coupled receptor 85)
- St7l (suppression of tumorigenicity 7-like)
- Vgll4 (vestigial-like family member 4)
- Ago1 (argonaute RISC component 1)
- S100a7l2 (S100 calcium binding protein A7 like 2)
- Mmgt1 (membrane magnesium transporter 1)
- Slc30a4 (solute carrier family 30 member 4)
- Slc35g2 (solute carrier family 35, member G2)
- Eif4a2 (eukaryotic translation initiation factor 4A2)
- Tc2n (tandem C2 domains, nuclear)
- Pip4k2a (phosphatidylinositol-5-phosphate 4-kinase type 2 alpha)
- Dpysl2 (dihydropyrimidinase-like 2)
- Strn3 (striatin 3)
- Brinp3 (BMP/retinoic acid inducible neural specific 3)
- Ca1 (carbonic anhydrase 1)
- Ubxn2b (UBX domain protein 2B)
- Cdk13 (cyclin-dependent kinase 13)
- Adam30 (ADAM metallopeptidase domain 30)
- Rab23 (RAB23, member RAS oncogene family)
- Nfatc3 (nuclear factor of activated T-cells 3)
- Sec61a2 (SEC61 translocon subunit alpha 2)
- Prpf4b (pre-mRNA processing factor 4B)
- Ezh1 (enhancer of zeste 1 polycomb repressive complex 2 subunit)
- Mageh1 (MAGE family member H1)
- Ccnj (cyclin J)
- Dipk2a (divergent protein kinase domain 2A)
- Rapgef2 (Rap guanine nucleotide exchange factor 2)

Predicted targets, score 90 to 100 (9):
Gpcpd1, Kctd6, Magebl1, Me2, Nfat5, Nucks1, Timm44, Ugt2b1, Zfp513

microRNA: rno-miR-3548
